BACH1 (BTB domain and CNC homolog 1)
Homo sapiens, RegNetwork

Targets (513):
ABR, ACADVL, ACAP2, ACTC1, ACVR1, ADAM23, ADCY8, ADGRG1, ADNP, ADPRS, AKT3, ALDOA, ALOX5, ALX1, ANKRD13B, ANXA10, ANXA6, APOC3, AQP1, ARHGAP22, ARMCX3, ARPP21, ASB16-AS1, ASB9, ASTN2-AS1,
ATN1, ATOSA, ATOX1, ATP1A4, ATP1B1, ATPAF2, AXL, BACH1, BANF1, BCAP31, BCAR1, BCL6, BDNF, BICDL1, BOC, BPIFB4, C15orf62, C19orf33, C1orf210, C1QTNF1-AS1, C3orf18, CA10, CACNG7, CAMK2G, CAMK2N1,
CAMK4, CAMKK1, CAMKV, CAPZA1, CAST, CBLIF, CBLN1, CBY3, CCL17, CCNG1, CCSER2, CDCA8, CDIP1, CELF6, CERK, CIMAP1C, CIRBP, CLDN10, CLDND1, CLEC19A, CLIC1, CLU, CMAS, CNBP, CNR1,
CNTFR-AS1, COL2A1, COL5A1, COL7A1, COQ8B, COX7A2L, CPA6, CREB3, CRHBP, CRHR2, CRK, CSAD, CSF3, CSRNP1, CWF19L2, CXCR6, CYP19A1, CYTOR, DAGLA, DCLRE1B, DCTN2, DDR1, DDX3X, DDX3Y, DEMA1,
DES, DHRS3, DHX16, DLG2, DLL4, DMKN, DMTN, DUS2, DUSP13B, E2F6, ECM1, EEF1A1, EGR2, EIF3J-DT, EIF4E, EIF4G1, ELMO1, ELOA-AS1, EML2, EML3, ENAH, EPB41L1, EPDR1, EPS8L3, ERC2,
EREG, ETNK2, ETS1, F2RL2, FAM131C, FAM133CP, FAM180A, FAM184B, FBXL16, FDXR, FGD3, FGF1, FGFRL1, FIBIN, FKBP5, FLNC, FTH1, GABARAPL1, GAST, GBA2, GCLC, GDNF, GHITM, GIGYF2, GLYR1,
GNAI1, GNAT2, GNB3, GORASP1, GRB7, GSE1, GSK3A, GSKIP, GSN, HAS1, HECTD3, HIC1, HLA-DPA1, HMOX1, HNRNPD, HOXA10, HOXA10-HOXA9, HOXA5, HOXC4, HOXC5, HOXC6, HS3ST2, HS3ST3B1, HSPA9, HSPBAP1,
IGF1R, IGSF9, IL11, IL17A, IL1RAP, IL1RN, IL5RA, IL7R, INTS4P2, ITGA5, ITGA7, ITM2A, ITM2B, ITPKC, JPT1, KCNH3, KCNJ2-AS1, KCNMB2, KCTD6, KIAA0319L, KIF12, KLC1, KLF4, KLK14, KLK9,
KREMEN1, KRT15, KRT16, KRT16P2, KRT16P3, KRTAP12-2, L3MBTL1, LAMC1, LAMC2, LCE1D, LDB3, LEF1-AS1, LEPR, LGALS7B, LHX8, LIMCH1, LINC00028, LINC00222, LINC00486, LINC01270, LINC02902, LINC03042, LLGL2, LMNA, LMO3,
LOC100240735, LOC148696, LOC729966, LOXL3, LRRTM3, LSP1, LTB4R, LTB4R2, LTBP2, LY86-AS1, MAFG, MAFK, MAGI1-AS1, MAN2A2, MANF, MAP7D1, MAST2, MAX, MBNL1, MET, MFSD11, MGAM, MGC12916, MID1, MIDEAS,
MILIP, MINDY1, MIR134, MIR146A, MIR154, MIR23A, MIR23AHG, MIR24-2, MIR27A, MIR323B, MIR328, MIR382, MIR3976, MIR4254, MIR4291, MIR4322, MIR4435-2HG, MIR4498, MIR4653, MIR4658, MIR4669, MIR4726, MIR485, MIR5002, MIR5008,
MIR505, MIR5580, MIR578, MIR615, MIR661, MIR668, MIR802, MLH1, MME, MMP1, MMP3, MMP9, MMRN2, MRPL53, MSC-AS1, MYH14, NDRG2, NECAB1, NEDD8, NEDD8-MDP1, NEU2, NEURL1, NEUROD1, NFKB2, NGEF,
NGF, NHSL3, NOS3, NOX4, NPAS4, NPB, NPTX2, NR0B1, NR0B2, NR1I3, NRARP, NRAS, NRG2, NRN1L, OLR1, ONECUT1, OR52B2, OR6B1, PAN2, PATE1, PATZ1, PAXBP1-AS1, PCBP1, PCDH15, PCDHGA9,
PCSK6, PDE4A, PFKFB4, PFN4, PHACTR1, PHKA1, PHOSPHO1, PIR, PIR-FIGF, PITPNM2-AS1, PLEC, PLEKHA4, PLEKHG4, PLP2, PMCH, PMEPA1, PNLIP, POLR2H, POU4F3, PPM1A, PPM1E, PPP1R18, PPP1R9A, PPP2R5A, PRKACB,
PRKAR2A, PRKCH, PRLR, PROB1, PROK2, PRR7-AS1, PRRG3, PRRT3-AS1, PRSS22, PRSS36, PRX, PSMA5, PSMC2, PSMD12, PTGS1, PTN, PTPN3, PTPRA, PYY2, RAB11FIP2, RAB34, RAD51AP2, RARG, RASSF4, RBCK1,
RBM27, RERE, RFFL, RGS8, RHOBTB2, RIN1, RIPOR1, RIT1, RND3, RNF34, ROCK2, RPL36A, RPL36A-HNRNPH2, RPS2, RPS6KA4, RTCB, S100A2, S100A3, S100A4, SAMD3, SATB1, SBK2, SCARNA13, SCN1B, SDR16C5,
SEC24D, SEMA4C, SEPT5-GP1BB, SEPTIN5, SERPINB7, SETD1A, SETD1B, SGK1, SH3BGRL3, SHANK1, SHARPIN, SHC3, SIAH2, SIT1, SIX4, SLC1A5, SLC23A3, SLC24A2, SLC25A25, SLC25A45, SLC35E4, SLC47A1, SLC4A1, SLC4A4, SLC6A10P,
SLC6A5, SLC9A5, SMAD3, SMDT1, SMG5, SMG9, SMTNL1, SNORD94, SOCS2, SOS2, SP7, SP8, SPACA4, SPATA18, SPRR1A, SPTBN1, SQSTM1, SRPX2, SSC5D, SSH2, ST14, ST7, ST7-OT4, ST8SIA5, STBD1,
STMN4, STOML2, SYNCRIP, SYNPO, TAC1, TAF10, TBC1D30, TET3, TEX41, TG, TINAGL1, TIPRL, TMEM131L, TMEM151A, TMEM200A, TMEM209, TMEM265, TNFRSF8, TOX4, TPRG1, TRAF3, TRAPPC14, TREX1, TRIB1, TRIM54,
TSLIG1, TSR1, TTC39B, TTLL6, TUBA4B, TUBB2A, TUBB3, TUBB6, TUBGCP2, TYR, UBALD1, UBC, UBOX5-AS1, UBXN4, UBXN8, UCN2, UNK, USP2-AS1, USP53, UTS2, VASP, VAV3, VEGFC, VGF, VIT,
WDR24, WDR45, WDR73, WNT10B, WRNIP1, ZC2HC1C, ZEB2-AS1, ZFP36, ZNF362, ZNF446, ZNF462, ZSWIM7, ZYX
